Blindness
Homo sapiens, Harmonizome dataset DISEASES Text-mining Gene-Disease Association Evidence Scores 2025

Set type: disease
Association: gene-disease associations from automated text-mining of biomedical literature
Measurement: association by text-mining

Genes (2982):
RPE65, RHO, CNGA3, CNGB3, ABCA4, INS, RPGR, CFH, ARMS2, MYOC, GNAT2, PDE6B, CEP290, USH2A, PDE6C, CRX, MYO7A, RLBP1, BEST1, IL6, PAX6, ALB, GUCY2D, IL1B, TNF,
CRYGS, PDE6H, AIPL1, CLN3, USH1C, OPN4, POU4F1, PRPH2, RCVRN, CRYGD, RPGRIP1, TGFB1, WHRN, RBP3, ACTB, CDH23, ARR3, VSX2, MOG, PCDH15, CNTF, RDH12, GAPDH, CDS1, NR2E3,
PPT1, CRYBB2, FGF2, BDNF, PRPF31, CRYBB1, USH1G, CRYAA, CLN6, RBPMS, GJA8, CD4, CNGB1, LRAT, CRP, CCL2, IGF1, ADGRV1, TJP1, TULP1, MERTK, NDP, PDE6A, AIF1, GFAP,
IFNG, OPN1LW, OPN1MW, ATOH7, WDR36, AKT1, OTX2, EYS, FN1, CLN5, CLRN1, TGFB2, ICAM1, CASP3, GJA3, CHM, KERA, PXDN, CFB, PXDNL, PGF, POU4F2, KDR, IL10, CRYBA1,
NRL, STT3A, NXNL1, HIF1A, SAG, KRT12, CXCL8, KRT3, RS1, CACNA1F, NGF, ACE, BFSP2, MMP9, CRYBB3, AKR1B1, GUCA1A, CNGA1, APOE, C3, VEGFB, IL1A, CRYBA4, FLT1, IL17A,
ALMS1, OPTN, CLN8, MTOR, GRK1, IQCB1, SIX6, MFSD8, SPATA7, CYP1B1, TSPAN12, PRCD, EGF, POMC, BBS1, TPP1, ROM1, FZD4, ATF6, RDH5, CD8A, HSF4, LRP5, CYCS, LCA5,
ELOVL4, SERPINF1, BCL2, TLR4, SLC4A11, PECAM1, PIK3CG, FGF7, PIK3CB, PIK3CD, BFSP1, HMOX1, PRPF3, CTNNB1, ANGPT2, GCG, RD3, OPN1SW, GNAT1, PIK3CA, CIB2, CERKL, PRPF8, FGF8, IMPDH1,
ATXN7, FOXE3, FGF4, PDZD7, TP53, FGF5, KCTD7, DNAH8, FGF10, FGF9, FGF3, WFS1, FGF16, FGF18, FGF17, FGF22, FGF6, FGF20, TRPM1, GRM6, GLUL, JUN, MIP, APP, COL8A2,
IL4, PCARE, TMCO1, NFE2L2, PRL, IL2, TEK, GUCA1B, TIMP3, NF1, VTN, IL18, REN, CDHR1, CFI, OSTF1, GDNF, PRKCA, ITGAM, GRK7, ELN, EPO, THY1, RP1L1, PTPRC,
C2, COL18A1, SIRT1, NEFL, CCN2, RDH8, SOX2, GPX3, STAT3, VCAM1, NFKB1, CYP4V2, EDN1, BBS2, TGFBI, CASP1, OCLN, NMNAT1, PITX3, CDH5, CRYAB, FOXC1, PLAT, NOS3, DNTT,
SNRNP200, NYX, LTBP2, CRYGA, CX3CR1, KCNV2, GPX5, GPX7, GPX6, GPX8, GPX2, SIX3, DPP4, IMPG2, MAF, LOXL1, CD34, BBS10, VSX1, MYH14, BAX, MMP2, CRYGB, CXCL10, IFNB1,
ZNF408, CALB1, MAPK3, GLP1R, TLR2, HTRA1, ANGPT1, CABP4, PPARG, KCNJ13, PLG, PITX2, FAM161A, GPT, GUCY2F, NLRP3, PRPF6, CDKL5, GJA1, FGF13, NTF4, IMPG1, BBS4, VEGFC, DNAJC5,
CD68, ABCC6, IFNA1, CDH17, THBS1, BBS5, CTSD, MFN2, GPR143, AGT, DCN, EFEMP1, CRYGC, GJB2, CCL5, RP9, ABCA1, TYR, RHOA, PRPF4, SST, MBP, NES, SLC1A3, PTGS2,
CHST6, SMAD9, BMP4, SRC, LUM, SOD1, KLF4, SNCA, NPHP1, RBFOX3, LIPC, CLCN7, TXN, FRMD7, BBS7, SLC16A8, HSPA4, CALM3, CCK, LOX, SOD2, RPGRIP1L, GLB1, CAV1, CALML4,
CFHR1, CSF2, PPARGC1A, ANXA5, CALML3, TYRP1, PLEKHA1, CALML5, CLU, LTF, CD59, TIMP1, CALML6, MGAM, NPHP4, TCIRG1, CD44, TBK1, CAPN5, INSR, CRYBA2, COL8A1, IL13, VLDLR, CAV2,
LHX2, SLC5A2, GJD2, SI, SYP, POU5F1, BBS9, MYC, CD46, BBS12, HGF, CLDN19, SHH, ACKR1, PDE6G, APOB, RGS9BP, ARL13B, TTC8, OPA3, CA2, TTR, TXNIP, NEUROD1, TLR3,
KEAP1, VEGFD, MFRP, CXCL12, LTBP3, SORD, FSCN2, RGR, HSPA5, SQSTM1, BECN1, CLDN5, AHI1, STRA6, TTLL5, FLT4, CFHR3, LEP, CCL3, F3, FOS, SNCG, SMAD2, CREB1, GSK3B,
IL5, MCOLN1, PPARA, FXN, SERPINE1, ZNF469, PIK3C3, MAPT, ENG, ARSG, MYD88, OAT, IFT88, CYBB, DLG4, OFD1, CASP8, CC2D2A, COL11A1, EGFR, FASLG, ACE2, MPO, CASP9, CKM,
NT5E, F2, CD55, NTRK1, PROM1, CETP, RAB8A, NOX4, SOCS3, VWF, CKB, HSP90AA1, RMC1, ASB10, CKMT1B, NTRK2, CKMT2, DHDDS, IFNA2, LAMP1, HSP90AB1, PDGFB, CTBP2, CXCR4, PRSS56,
CXCL1, C4A, NECTIN1, FOXP3, PTEN, GSR, ISL1, MMP3, SLC38A8, OCA2, B3GLCT, CCR2, LIM2, KCNJ10, SLC2A4, POLG, SCARB1, SLC2A1, CHML, ADIPOQ, TAC1, DNM1L, COL1A1, KCNA3, DICER1,
MITF, CDH2, PDGFRB, PAX2, NDUFS4, MAP1LC3B, IFT172, XBP1, VAX2, SELE, CD19, IFT140, LACRT, SEMA3A, SLC24A1, NQO1, IRS1, DNAJC30, NOG, HMGB1, HSPB1, TMEM126A, DKK1, S100B, LCN1,
CDH1, FBN1, CTSF, AGER, TGFB3, EPHA2, NTF3, MMP1, ERN1, COL4A1, HPRT1, EIF2AK3, GNGT1, BCL2L1, DMD, CRB2, ITGB1, ATG5, BMP8A, PINK1, PRKCB, EIF2AK2, CALB2, CACNA2D4, CCL4,
MYO15A, OPTC, ASCL1, CACNA1A, CISD2, ALDH3A1, MTHFR, CDC42, CX3CL1, ARL3, PRKACB, APOA1, MECP2, ATP13A2, PRKACG, PVALB, PRKACA, LGALS4, PRTN3, ITGB2, NANOG, FYCO1, TBL1X, GDF6, RASA1,
POTEF, CHD7, ATP12A, GAP43, CSF3, H3-3B, H3C12, OPA1, CEP78, ATP4A, SMAD3, CPZ, IGF1R, LOXHD1, HNMT, TMEM67, COL2A1, HAO1, BMP7, C1S, HTT, TOPORS, TLR9, STAT1, EMC1,
IFNA17, REEP6, H3-4, ITGAX, SCARB2, H3C13, H3-5, GPNMB, TMC1, TNFRSF1A, TTLL10, GADD45G, CDKN2A, ERVW-1, MAPK8, TRPV1, NFKBIA, TRIM8, NGFR, CCR5, EZR, TNFRSF10A, HSPB3, GALC, SLC17A7,
HLA-B, KNG1, CD86, ENO2, TH, ADAMTS10, RAX2, HDAC9, CD36, TRPV4, TMEM114, CHMP4B, IFNA4, GAD2, ABCB10, POC1B, TFAM, TFRC, CD40, IFNA8, IFNA5, IFNA10, OSTM1, IFNA21, PTGFR,
IFNA7, CAPN2, HMGCR, IFNA16, NR2F1, IFNA13, IFNA14, IFNA6, DDIT3, FGF1, TIMM8A, SOX9, PSEN1, GRIN2B, IDUA, RAB28, FBLN5, FOXO1, POLI, RDH11, TDRD7, LIN28A, CD63, CTSS, OCM,
LAMP2, MAOB, AQP1, KIT, PDE5A, CEP250, HSPB2, LIF, MKS1, ALDH7A1, EPAS1, OTOF, ABHD12, ELANE, LPL, CA4, ENO1, ABCG2, BCHE, GPX4, PPIG, SPP1, TUBB3, FCGR3B, NF2,
MFN1, PTPRB, NOS1, AVP, EFNA5, CCL11, B2M, BRAF, ERVFRD-1, CFTR, RTN4IP1, ERV3-1, SERPING1, ATG7, AXL, MAOA, TGFBR1, SLC4A4, TIMP2, FCGR3A, F9, CCNDBP1, ZNF644, IRF3, VIM,
LYVE1, PRKN, ATP1A3, OSCAR, EDNRB, C4B, FOXG1, CNTLN, ACHE, SLC17A6, RORB, CDH3, VDAC1, BMP8B, OPN1MW3, SRBD1, GMDS, IL1R1, RIMS1, IL22, C1QA, HLA-DRB1, LSM2, ESR1, CP,
KIF3A, C5, PTH, CTLA4, TSHR, TNFRSF14, OLIG2, RBP1, LRP6, OPN1MW2, HSPG2, CFHR5, CD80, CANX, XDH, CD274, COL4A3, ARG1, FIS1, JAK2, CA5A, ALDH1A3, CA8, CTNNA1, ROCK1,
SLC4A7, CA14, SPG7, PLEKHA7, GSDMD, SERPINA1, BGN, CA1, SOX3, SCN1A, MMUT, H6PD, GYPC, VCL, LGALS3, VEZF1, BCO1, NOS2, CFHR4, VIP, CCND1, CFP, CACNA1D, NOD2, RAB11A,
GPR179, CD200, PARL, GAS7, CXCL9, FMR1, NCAM1, GSTM1, JAG1, PCNA, LDLR, TBP, NID1, GNB3, GNAQ, PDGFC, DLL4, LMX1B, GJB6, FNDC3B, RAB3GAP1, GAN, HLA-A, EDN2, IGFBP3,
PKM, CTSB, RABIF, MRC1, PDE6D, IFT27, ACO2, ARNT, OXT, SIX1, CFD, TOMM20, NOX1, CLCN2, FGFR1, MAG, C3AR1, EGR1, G6PD, CSF1R, COL5A1, PARP1, BSG, SYN1, TFEB,
POU4F3, CA5B, MAP1A, NRP1, ABCB5, ATF4, SIGMAR1, SLC2A2, ADA, NR3C1, AGTR1, IDO1, IDH3B, GRIN2A, WNT3A, SMN1, COL17A1, TYRO3, EGFLAM, NPHP3, ELAVL3, COL1A2, SLC45A2, RTN4, SPARC,
NR3C2, SRD5A3, ELOVL5, IKBKG, SDCCAG8, TTC21B, CREM, COX4I1, GALK1, HMCN1, ZPR1, TNFAIP6, CACNA1E, SMN2, ZFPM1, TMEM11, PNPLA6, OCRL, TSPO, PRNP, SLC6A6, LRIT3, ST3GAL5, KRT15, CHAT,
RDH10, NEUROG2, HESX1, CTNS, CYP26A1, LEPR, GCNT2, CBS, CA13, IFT20, MAP1B, NOTCH1, RPS6KB1, GPT2, CNNM4, SLCO6A1, CEP164, SERPINC1, DNM1, PCMTD1, PKD2, AGBL1, MSN, CD163, HSPD1,
DES, HP, AFG3L2, STX3, COL4A4, CLDN1, HBEGF, PTK2, CD9, CPAMD8, SLC17A8, KIF17, SLC1A1, ULK1, RIPK3, NPY, CASP2, CYP3A4, FGFR2, SNAP25, MBL2, IAPP, H2BC21, COL4A2, PANK2,
SELP, STRC, SLC16A12, ALK, CRB1, ADRB2, SDR9C7, MTR, IL33, MAP3K5, SIRT3, PTX3, BCO2, LCN2, CXCR3, SCO2, PEX6, RDX, MYO5A, HSP90B1, CDKN1A, CA6, SOX10, GUCA1C, TXNRD2,
HSPA8, PDGFRA, BMP2, UBIAD1, SCG3, PLEK, IL7, CAMP, MLKL, REL, DTHD1, CNGA4, PMEL, VAX1, TARDBP, KIF11, C1R, GHRL, AMY1B, WDR19, RBP4, SEMA4A, PARK7, PLEK2, HEYL,
TNFSF11, CLDN7, PDC, IGF2, DNMT1, UNC119, CGAS, WDPCP, CALR, TMEM216, CNGA2, PHGDH, CD81, MAP2K1, TRPM3, SLC6A3, TSPAN10, TK2, SNAI1, GAS6, HGSNAT, AHR, ATXN2, CD40LG, MVK,
GUSB, AMY2A, XPR1, C5AR1, FOXO3, PSEN2, PRDM13, ZEB1, CXCL11, SYN3, SARM1, ANGPTL4, MGP, IL15, MAPK14, TRAF6, PLP1, DPYSL5, PLVAP, CD28, EP300, SMPD1, COL4A5, IL1RN, BCL2L11,
IFT38, DR1, SCN2A, PROS1, KRT14, SMAD4, IL3, ITPR1, NMNAT2, RIPK1, NR2E1, CA7, CYP46A1, SOX11, TREM2, MYO7B, CA3, RCBTB1, KCNMA1, GNB1, DCX, TLR7, XIAP, NEFH, CEBPD,
IFT81, DUOX1, MET, RTBDN, ADAMTS9, P2RX7, TUB, IL9, GSN, SSTR3, UCP2, CLUL1, DEFB108B, EFNB2, BGLAP, OXCT1, CFL2, RARS1, RAB5A, P3H2, MPDZ, CTRL, ATM, ZNF513, IFT57,
IFT74, SLC7A14, EDNRA, KITLG, IDO2, SMAD7, OGN, MFF, MMP14, NFE2, ESX1, RAB6A, PRF1, NLRP1, FCGRT, ABCC8, TWNK, GCLC, MAB21L2, TFAP2A, CLEC7A, CST3, ADORA2A, RCC1L, INVS,
RP1, VCP, CRH, EPB41, FAS, BACE1, STXBP1, TGFA, RAB27A, SCN8A, TGFBR2, GUF1, RRH, ANGPTL7, MMACHC, TMEM119, MMP12, DHX38, GRN, CTSL, TG, ROBO4, SLC52A2, IFNAR1, CSF1,
THRB, ADCYAP1, LTA, DST, A2M, CLDN16, IL17RC, CFHR2, SLC39A5, PILRA, DAG1, EPHA1, PXN, STAP2, MMP10, SNX10, SCGB1D1, AGO2, AGBL5, PPARD, IKBKB, SPTAN1, TGM2, ESPN, ARSA,
CFL1, ERBB2, SLC1A2, GNB5, GNRH1, HNF4A, SLC24A5, AQP5, COCH, POSTN, CXCL2, PLIN2, ATP1A4, GCLM, NKRF, RELA, MIF, TIE1, RAX, HBA2, AIM2, COX10, GLA, PROX1, GNGT2,
MFGE8, CA12, HBA1, BBIP1, OGA, MAPK1, NOTCH3, AGFG1, LY96, PTPN1, TCF4, SOST, PPIA, ARG2, DRD2, ALDH1A1, HBB, VAMP2, THBS2, NTN1, DROSHA, ATP1A1, NCF1, TACSTD2, KCNJ11,
SDHC, GNLY, FURIN, ALCAM, PRKG1, GAD1, TSC2, FGD6, MAP1S, MAK, FMOD, RAD51B, HDAC6, VILL, DDIT4, APAF1, MUC5AC, SGSH, PSAP, IGFBP2, NDUFS2, ALPL, SDC1, CDKN2B, SEMA6A,
NPC1, COL9A2, EFHD1, SYN2, ARRB2, LINGO1, ALPP, DSG1, LAMA2, WNT7B, GH1, SURF1, PCSK9, HSD17B4, KLKB1, CADM1, YAP1, CCDC28B, CD38, FTL, NAGLU, IDS, TRPA1, LHFPL5, TXN2,
IFT80, PLEKHM1, TLR1, ELP4, JAK1, PNMA3, PHYH, COL9A3, NTSR1, POMGNT1, CACNA1C, IMPDH2, THBD, IRAK1, DHFR, ELOVL2, ELP1, ERF, AMY2B, ZC3H11B, CDKN1B, GCK, HCFC1, COL3A1, GZMB,
COMT, P2RY12, PYCARD, BMP1, NLRC4, CCL20, BIN1, NAMPT, FCGR2A, PKD1, PTCH1, RAB3IP, LRP2, YME1L1, TKTL1, SFRP1, SELL, MPDU1, COL11A2, FLNA, OMG, AOC3, EIF2S1, PLXNA2, NEU1,
PIGT, PEX7, DOLK, MMP7, CYP2C19, VCAN, VPS13B, KIF3B, CROCC, ARSB, BNIP3, CD47, CAPN1, ALDH1A2, KCNQ2, CFAP410, KAT2B, ESR2, ATF3, GABARAPL1, LSS, RUNX2, IL23R, BTD, SEMA3E,
ADAMTS17, FANCC, CRYGN, DUOX2, RXRG, SLC26A4, PHC3, APLN, PITPNM3, SSBP1, DVL1, ITPR3, CYP2C9, KIAA1549, IFIH1, FGF21, CDK5, TPO, IL6R, TNFRSF11B, CXCR2, GLIS3, ATG12, ARHGEF12, NUBP2,
TMC2, SLC4A8, FUS, SP1, MCHR1, KRT13, ERCC6, CHI3L1, GNAS, SMO, CYP27A1, CXCL5, GABARAPL2, HNF1A, HDAC1, MME, WNT5A, PON1, ABCG1, AGRN, ATXN7L2, CS, PGK1, RASGRF1, RTN4R,
SLC4A10, CTRB1, ANXA2, LZTFL1, PPP1R12C, ICAM2, PLA2G6, TMTC1, CCR3, VIPR2, PDX1, CASP7, GOLPH3, RAC1, TGFBR3, PANX1, IFT52, ATOH1, ABCB1, ENTPD2, GIP, FCGR2B, FOXN4, TKT, BANF1,
CDK2, MAP1LC3A, H2AC20, SLC52A3, HAMP, GLRX, H2AC18, MAP2, SV2A, ANKH, AFAP1, TEX28, PDCD1, MB, ADAM9, ANXA1, DKK2, CD1D, EYA1, ATXN7L1, DCT, WNT7A, PDGFA, PTPN11, SLC19A2,
C9, C1QB, CNTNAP2, TLR5, UBE3D, TSG101, COL9A1, PTGDS, SDF4, DNASE2B, RABAC1, CYP2C18, PFN1, RAPGEF3, ROCK2, PTGS1, LDHA, IDH1, DNAJB1, SPARCL1, MTMR10, NMNAT3, KIF1A, CUL3, RB1CC1,
PRDM5, PCSK1, ADIPOR1, ARRB1, PRPS1, RET, EDEM1, LMNA, SLC12A2, LYZ, CEL, PPT2, IRS2, LRRK2, TKTL2, NPPB, LMNB1, SDHB, PIKFYVE, SLC30A8, MC4R, MMP8, MDM2, TCF7L2, TFPT,
C1QTNF5, F8, ACTA2, DDC, WNT1, DACT1, ASAH1, DBH, CTRB2, SYNJ1, KCNQ1, TUBA1A, SERPINA4, OMA1, ALOX15, LAMA1, HPGDS, SLIT3, GLI1, YARS2, GNPTAB, ACAN, DGUOK, RAPGEF4, ROBO2,
TRIM32, TNFRSF11A, IL2RA, SIRT6, SSTR2, CCT2, MYO6, CISH, CYBA, TPM3, EEF1A1, DPM2, RARA, RORA, ANG, CLCN6, TAS2R38, KIF7, ADNP, GRIA1, FDXR, IDH3A, AMPH, IFT122, ADM,
SOCS1, CAMK2A, BNIP3L, OPN5, NEUROG3, MEIS2, TJP2, TBX19, ADI1, RHEB, ANK3, TERT, LRMDA, ADAM17, CDH15, UCHL1, LEFTY2, IL17RA, CRY2, ATXN1, CCR7, ADCY10, MEFV, TCTN2, PIEZO1,
SRY, DHFR2, TMSB4X, RPTOR, PRDX6, SRF, SYT1, ADAM10, KLHL7, PNMA2, NPPA, SLC1A5, KCNH2, CD1C, EFNB1, LIPN, RXRA, FZD5, MT1E, NEFM, PER2, CALCR, FLVCR1, SLC6A2, LAMA3,
HSPA9, GHR, TCF15, NRXN1, PTGER3, ELAVL1, TMEM97, CRY1, ITGAV, CYP2D6, HSPA1B, B9D2, CTSA, APLNR, RARS2, CCP110, PCNT, DGCR8, IL17F, MEF2C, STAT6, KAT2A, CYP51A1, MMP13, TNFSF13B,
KARS1, APOC3, SLC19A3, PAX3, CCL21, NR2F2, ACTG1, GRB2, MRTFA, RETNLB, SDHA, ATP6V1A, TBX21, KRAS, LYZL1, ANK2, IMMT, TLCD5, AHSG, SORT1, UBE3A, SUMF1, CERT1, MIEF2, FBN2,
GLI3, CYP2C8, CYP1A2, RBFOX1, PMM2, RFX1, CTNND1, MYRIP, SNAI2, AIRE, TACO1, PTF1A, HTR2A, DYNC2H1, CD1A, RELN, DNMT3A, GALNS, SLC32A1, ATP1A2, RARB, PLAU, HRAS, SCGN, SLC6A4,
ANK1, NGB, CLOCK, CACNA2D1, AXIN1, SOX17, RAB4A, SLC18A2, SERPINA3, OLR1, EPHX2, HADHA, HLA-DQB1, CAPN8, NDUFAF7, TMPRSS2, PFKFB3, AKT2, HLA-C, SLC30A10, CD1B, FILIP1L, G6PC2, P4HB, SREBF1,
VHL, B9D1, SHC1, NHLRC1, LEF1, ADAR, COQ8A, SHANK3, TCTN1, WT1, HES5, TMEM231, CXADR, MAVS, ITGAL, EFHC2, CD300C, PAX4, FCGR1A, PRKCZ, SERPINF2, FTO, GGCX, ACO1, MAPK12,
CIB1, SOX1, HPS6, LRPAP1, CABP5, ITK, KRT19, MAPK11, COL12A1, C9orf72, GSTM5, NAXE, OTUD7A, CAST, SYK, GDF15, ACBD5, TCHP, UCN, PITPNM1, ILK, GRIA4, SLC4A3, TBC1D20, AANAT,
STAT2, GJB3, DHCR7, AARS1, ALPG, LNX1, ENPP1, IRF7, ADSL, HDAC3, TTPA, SLC16A1, CD5, RAG1, TNFRSF25, S100A4, SEMA3C, KL, ALPI, NOTCH2, HK1, CSH1, CAPN3, SUCNR1, GH2,
RPL13A, OGG1, CTSK, AFF1, STC1, CELF4, NR1D1, ABL1, GRIA2, NRTN, AFP, CD1E, PRPS1L1, BCL11A, GPHA2, SLC38A3, LOXL3, PRDX2, RYR1, NUB1, TRPC1, IL11, ENTPD1, COQ6, CD74,
MTRR, ERAP1, DNMT3B, CCN1, LRP1, EDN3, TRIM21, NDUFS1, KDM1A, ATXN3, MUC1, TLR6, PI3, NRXN2, ROBO1, CHUK, GM2A, GRIN1, STARD3, NPC2, CDHR2, DNAJC3, EEF2, TMBIM4, MAPK13,
RETN, SOD3, SCIN, GNAO1, C19orf12, STAG1, GOLGA2, DPYSL2, COQ2, LAMC1, KCNQ4, HPS4, STK38L, ANXA8, MYL2, P4HA2, LTBP1, HLA-G, CAMK2G, MCU, PER3, ADAMTSL4, MFSD2A, IL16, IGF2R,
MC3R, TRPM8, TMC6, OXTR, POLG2, KLC1, NXNL2, ONECUT1, EZH2, IER3, TMEM98, CD27, FGFR3, PRIMPOL, CSH2, NFASC, RAB3GAP2, ADCY3, FADD, RIMS2, UBC, NCF2, ARF1, ARL2, IL2RG,
CA9, ARL6, MBNL1, FPR2, ATF6B, PF4, PSMD5, RARG, CAMK4, EPOR, HLA-DQA1, GDAP1, CPLX4, FYN, CD79A, MCL1, TPI1, CLCN3, TRPC6, IFT22, HK2, EPS8, S100A12, GNA11, GFPT2,
KIAA0586, SLC7A11, HCRT, AGK, HARS1, EFTUD2, ISG15, ATG3, FUT4, DCDC1, SLIT2, PRDX1, GC, TRMU, FRZB, NLRP12, NDUFA9, ANPEP, AP5M1, STAT5A, TCTN3, KRT4, PTBP1, CD69, GJB1,
CD276, IDH2, SRSF2, PILRB, ITGA5, FGF23, SLC4A5, SDCBP, CCR1, CXCL13, PCSK5, RELB, AXIN2, TLN1, TNFAIP3, BCS1L, VAV2, HNF1B, ATIC, MYO5C, ADAMTS13, TRIOBP, KRT10, PIK3C2A, GSTP1,
WAS, LGI1, CPLANE1, OTC, IFT54, EPHB2, MANF, CDK1, HM13, PLXND1, TCF3, LGSN, DRD4, TMEM237, ELOVL1, GSDMA, ROS1, TXNRD1, UNC5B, SP3, DCDC2, NUCLEOLIN, MPV17, IFI16, GRM5,
BIRC5, GATA3, PDSS2, TF, PPEF2, RCC1, CARD16, PIGO, CDK4, SMARCA4, EPRS1, COL6A1, PRDX3, IL7R, STX1A, MCAM, KRT8, PEX26, NINL, PRR4, DAPL1, LMOD1, PTN, COL10A1, ORM1,
ACOX1, IRF1, ARF6, PDSS1, TNFRSF10B, BMP6, MYO3A, CD200R1, NEK8, SPHK1, ID3, SAA1, SLC2A3, ADGRL3, RIC8B, KIAA0319L, FSCN1, LAMA4, FOXC2, CACNA1B, SLC25A46, STAT5B, RB1, AGBL4, EPHB4,
F7, GFPT1, MYO5B, AR, HEY1, EOMES, PPIF, FTH1, SLC39A8, WNT2, ADCY8, TENM3, DRAM2, IFT43, EEA1, SHBG, CTSC, FBLN2, SLC35A2, C1QC, CCNL2, PROCR, INPP5E, TET1, PEX5,
PC, DHODH, AIP, P2RY2, TLR8, PIP, LTB4R, SLC5A1, BEST2, HMOX2, WDR73, LOXL2, TRH, CRABP1, GABRB3, OTX1, GHRH, NID2, EPHA4, KRT7, TANK, LONP1, UCP1, SLC6A9, CNTFR,
KCNQ3, CNR1, DEFB4A, EGLN1, BRCA1, PTPRN, NECTIN2, ITGA4, CHIT1, NR4A1, ATG16L1, RRM1, CD52, SPG11, HARS2, GUCA2A, DNM2, PFN4, G6PC3, LGR4, ASPA, RANBP2, CNP, NRP2, MIEF1,
TNXB, SRSF1, IRF8, EARS2, XPO5, ETFA, GABRA1, TUBGCP6, DLX2, GRIP1, FBLN1, TBC1D32, PFN3, CCL17, ADGRA2, DNASE1, RPP30, RUNX1, KCNA2, LAP3, HTR1A, APOD, ONECUT2, COL5A2, PYGM,
CEP41, SUCLG2, ARL2BP, CNTNAP1, ENPP2, ARF4, NARS2, IGFBP7, C4BPA, TNFSF10, APOA2, PKHD1, PATJ, WNT4, CCL19, ENTPD3, COL15A1, KCNB1, ECM1, COMMD3-BMI1, HADHB, LYST, METTL3, H1-5, MBTPS2,
HERPUD1, NCOR1, APLP2, BLOC1S6, DOCK9, SMAD6, SLC24A2, ADGRB1, FDFT1, KRT5, POU3F4, SMARCB1, FARS2, SEMA3F, GATA4, IFNGR1, AGXT, CALCOCO2, ATP1B1, COQ4, RYR2, SAA2, EIF4E, PPIB, NPHS1,
TULP3, FABP4, NR1H4, CDA, NUS1, HPX, NEUROG1, SPTLC1, ESRRB, DYRK1A, COQ9, TBR1, DEGS1, OVOL2, ITGAE, SLC6A13, ATP6AP2, BMI1, STUB1, GNPAT, LIMK1, CD83, POLR2A, PRRT2, CREBBP,
ZIC2, EPDR1, CCL7, OXR1, NAA10, RPLP0, COL7A1, UQCRFS1, ID1, CCDC136, CPLX3, ITGA6, CPN1, PCDH12, NOX3, HDAC4, ZMAT4, DIAPH1, TRPC4, L1CAM, PCDH11X, NKX6-1, HDAC2, WNT2B, ABCD1,
PIWIL4, SPRED1, TSEN54, VPS11, SYNGAP1, TYROBP, ISL2, ENTPD8, DKK3, CST4, MCOLN3, OLFM3, TUBB4A, BCL6, PNLIP, UNC119B, ATG14, SETBP1, NOX5, MYOD1, NEUROD4, SERPINE2, PNPLA2, MAPK9, NDUFB8,
MASP1, SALL1, TBC1D17, COX4I2, DIABLO, MAP3K13, TTN, MREG, VEZT, NFIA, HEPACAM, ANGPTL2, CHGA, ACVR1, LMNB2, ATG4B, RSPO1, SLC16A3, GPR161, DNMBP, CCDC102B, UGT8, LARS2, GLI2, PCDH19,
CDKN3, OSM, BTNL2, TGM1, VPS35, WDR35, NOD1, VDAC2, CARS2, JAK3, IHH, MMEL1, DENR, ERAP2, CRYZ, CYP26C1, GZMM, MYOCD, NR4A2, MYT1L, PANK1, PTGER4, RAB18, CWC27, ANKS4B,
KLF2, TYK2, APOA4, BTK, CARD10, ADRB1, GUCY1B1, IL24, PPY, ATP7B, PDPN, RGS11, ATXN10, RERE, RBM8A, AARS2, CDH6, CD99, PMPCA, TNFRSF1B, CLDN11, HPS3, COL6A2, CDHR5, TFAP2B,
CTNND2, AKT3, GABRG2, RRM2B, GDF2, TBC1D24, EIF4EBP1, GLRA1, CPT2, LPA, CCL8, PIWIL1, PDHA1, HSPA1A, PIGA, E2F1, HTRA2, GABBR1, ARL13A, CTCF, ESRRA, NEK9, ADGRF1, PYGL, FRMD6,
PEX12, SF3B1, H2AX, SIRPA, NAGA, GDF11, SLAMF1, PLK1, UQCRC2, NDUFV1, EMC3, STAT4, VARS1, ZBP1, APOH, SMOX, TWIST1, MYO10, MGMT, S1PR1, MYH9, SPTLC2, SLC11A2, TEAD1, MAP3K12,
SREBF2, DHX58, AP3B1, WARS1, EMX1, CEBPB, CLPP, S1PR2, SUCLG1, CTSG, DCTN1, NDUFS3, SLC12A5, TUBB2A, MRPS7, CLRN2, ATG13, CCRL2, VAPA, MYCN, PYGB, WNT10A, KCNA1, GPBAR1, RHOB,
EMCN, BCR, FMN1, TIRAP, SAMD7, NFATC1, GREM2, SIRT2, EFNA2, MYOM2, POU6F2, MC5R, LHX1, UNC13B, CCR6, POU1F1, TRPC3, MASP2, PGR, EGR2, SCN11A, CHD8, LGR5, TMEM70, TRPV2,
EFNA3, RAB3A, NR1I2, ATP5F1A, WNT3, EFS, NRAS, PROKR2, FOXD3, NPLOC4, KANK4, ABCA7, PLK4, CSE1L, EIF5B, CD2, ACTA1, TMTC2, IL4R, CCL22, FZD7, JAM3, CNN2, CD209, SLC6A8,
CNOT1, TAF9, NRG1, HMGA2, DDOST, MBTPS1, POMT1, STK11, CR1, PDLIM1, FGD4, NRXN3, NPR1, TBX1, MAPRE3, DARS2, ATP5F1B, GRIN2D, DYNC1H1, MYBPH, LAG3, MAN2C1, HPSE, ATP5MC1, TMEM37,
DOCK1, HS3ST1, FOSB, MEF2A, ORM2, SOS1, RP2, TAS1R3, ITGA9, KLF6, GRIK1, CLCN5, NCF4, IRAK4, SOX4, CHRD, ZEB2, NELFCD, NKX6-2, FUT2, PSMA7, FKBP1A, AZGP1, FGD1, FLT3,
GAST, SRXN1, HSPE1, ZNF77, ALDH3A2, TRAK1, CEBPA, PRDM1, ITIH4, RAD51, CDH4, NDUFS7, KRT1, TRPM4, APEX1, SMOC1, NRN1, YWHAQ, RRM2, DISC1, TNFRSF8, F11R, FUNDC1, PPP1R12A, PIGQ,
PYDC1, ACSL4, SFRP2, IGFBP1, XPO1, NHEJ1, ESCO2, DRD1, CAV3, CBL, SEMA3G, SELENOI, TYMP, CXCR5, BLVRA, TET2, B3GNT7, ZNF503, RNASEH2B, MCOLN2, CRIM1, ARV1, GPAA1, PTK2B, RAG2,
HIF3A, SIL1, TP53INP1, CDKN1C, CELSR1, PLXNA1, FST, EFNA1, TNFRSF21, PLAUR, SUMO1, RAB7A, CHRDL1, LPP, NKX2-2, HS2ST1, USP6, ITGB4, HTR2C, CDON, FLOT1, YY1, RAF1, IL12RB2, MYB,
ASRGL1, TSLP, VAPB, VANGL2, CISD3, ALG3, WDR45, AGRP, BHLHE23, ALG6, ITGB3, S100A7, NAA15, TXNDC9, RPS6, SCRIB, POU3F2, XYLT1, EIF2B2, PDE4A, SPAST, SLC38A5, NRCAM, PAICS, COL6A3,
TBX5, SCN9A, SLC6A11, TUBB, KRT76, MSI1, GOLGA5, MSRB2, RGS5, KRT18, B3GALNT2, SNX5, CASP4, IDE, CYP2E1, ADK, SPI1, CYREN, C8A, FOXP2, BAMBI, PLCE1, UBE4B, TUBGCP4, POMT2,
SLC23A2, CABP2, TSC1, MMADHC, S100A9, GTPBP4, CACNA1S, PLA2G2A, CD24, ETS1, CFLAR, LGALS1, SCARA5, KIF5C, ESAM, MYRF, CASP14, GATA2, EEF1A2, TIMP4, ROBO3, KCNQ5, TP63, SCT, CD207,
CNOT3, PCDH10, RGN, MBNL2, SPTLC3, SEC16B, GABARAP, SGK1, HFE, GPKOW, ATRX, FLNB, IKZF1, CYP27B1, CD2BP2, ARF3, LIFR, CLPX, FBXL4, CLCN4, ZFYVE26, TRIM46, PPBP, SUCLA2, LIMA1,
RPSA, PRXL2A, KIF21A, PRKG2, RHAG, GRIK2, SERPINH1, IL10RA, SIRT5, MEF2D, H4C6, TRAF3, CNTN2, TIMM13, ALDOA, NGLY1, TUG1, HCLS1, AMH, GLO1, COMP, SGPL1, AGTR2, CCNA2, NPPC,
NARF, PRKCG, BST2, FECH, GCGR, SAMHD1, OMP, ANGPTL3, ADAMTS18, OLFM2, RAB10, ARX, LYN, FZD1, LOC102723407, AFDN, IGFBP5, CENPV, RAC2, YWHAZ, PIGV, QARS1, ALG1, PAH, GPR119,
ALPK1, SUCO, PIGP, PGAP1, GABRB2, RPL19, GPHN, TMPRSS3, GOT2, MEGF10, YARS1, FASN, MC1R, ID2, PYY, ATP7A, LRRC4C, PSIP1, FOXA2, TACR1, RUBCN, PDK4, MSX1, ITGA2, PARD3,
CYP1A1, ESCO1, CACNA1H, ATP5IF1, ZUP1, OTP, MEN1, KRT33A, FERMT2, PIEZO2, MX1, PEX10, CCDC66, COQ8B, MECR, CYP2U1, SAP30, MMAA, C8B, GRIN3A, PRKD1, PML, PLXDC2, SLC27A4, CIB4,
CASK, GLS, SCD, FCN1, PTGDR, GRIK5, CD33, HRK, CDC7, SLC4A1, PLA2G4A, OPN3, RAPGEF1, SP6, CPSF1, PEX19, RAP2B, JUND, ABCC5, SLC24A4, RBP2, EFNA4, PLB1, ABAT, SLC40A1,
SPHK2, PLEC, PENK, BMPR1B, H1-1, SLC18A3, SLCO1A2, ALAS1, ECE1, SCLT1, FARP2, APOBEC1, SAMD11, GRIN2C, FA2H, HPS5, ADORA3, RDH13, GTPBP2, NTRK3, MOSPD3, HNRNPC, KCNC3, CYP2J2, IGLL5,
KRT6A, CXCR1, CAP2, NDUFA1, ATN1, AGTPBP1, PLCB4, TAS1R2, RPS27A, KIF5B, ENDOG, MCIDAS, ALDH2, EXOC6, CLCN1, RBPJ, PLA2G5, SHISA6, PPARGC1B, FGD3, PLAAT3, MTPN, PRKDC, ALDH18A1, NCK1,
AIFM1, TPT1, LRRK1, RPS6KB2, CTTN, COX15, ASMT, VPS18, MYOG, KLK15, RHOT1, DLL1, ECHS1, POC5, PYCR1, CYP26B1, NDUFAF3, GRM2, SDC4, HEY2, PGK2, TLN2, TOR1A, SSTR5, GDF3,
IBA57, PCYT1A, MGARP, FGA, EXOSC3, DBI, ATP1B2, HSPB6, RNMT, UBAP1L, MSX2, SLC1A7, BCAN, DUSP1, LPCAT3, MUC4, CYP2B6, SPPL2B, NPM1, NEO1, DIO2, TRAT1, TGOLN2, ADGRG1, RGS7,
GFER, F10, HLA-E, GTPBP3, ARHGDIA, CDC16, GAMT, SCGB2A1, SP100, NBR1, VIPR1, MAFB, CCNB1, SRSF6, TBC1D4, SLC3A2, PNPT1, TRPM6, PRKAA1, TRPV3, ANOS1, ID4, CDK6, MAPK7, FFAR1,
CMA1, NLGN3, ADCY6, GFM1, VARS2, SPTBN2, HAVCR1, IL34, GCDH, CACNA1G, WNT16, TMOD4, GLRX2, FCN3, GREM1, TCF20, SRGAP2, ADA2, ATL1, EPM2A, SP7, ALOX5, ARSL, ATP6V0A2, SUFU,
SUN1, GRM1, SLC6A1, EFNB3, GJC1, DYNLT1, P2RX4, CLIC6, RPE, FAT4, EIF1AX, ATP8A2, CETN1, CEP83, VASP, NUMBL, AQP3, ADAMTS8, AREG, DHRS3, S100A6, PGAP2, GBE1, PRKCD, KLK3,
RAB38, TBCK, MYO1A, CEP97, KCNJ2, HCCS, HAVCR2
